TRAM/LAG1/CLN8 homology domain
Homo sapiens, Harmonizome dataset InterPro Predicted Protein Domain Annotations

Link: https://www.ebi.ac.uk/interpro/entry/IPR006634
Set type: protein domain
Association: protein-protein domain associations by sequence similarity to domain signatures
Measurement: association by computational motif search

Genes (16):
CERS1 CERS2 CERS3 CERS4 CERS5 CERS6 CLN8 TLCD1 TLCD2 TLCD3A TLCD3B TLCD4 TLCD5 TRAM1 TRAM1L1 TRAM2
